Disease: Renal Hypodysplasia/Aplasia 3
Species: Homo sapiens
Database: Rat Genome Database disease ontology annotations
Description: An autosomal dominant disorder characterized by abnormal kidney development beginning in utero. Renal aplasia falls at the most severe end of the spectrum of congenital anomalies of the kidney and urinary tract. (OMIM)
Identifier: DOID:9009100
Synonyms: RHDA3
Parent terms: is a renal agenesis
Evidence codes: IAGP association of genotype and phenotype

Genes annotated directly (1):
- GREB1L (GREB1 like retinoic acid receptor coactivator): IAGP from ClinVar; IAGP from OMIM; IAGP from ClinVar PMID:25741868; 2 more
